AKR7A2
Homo sapiens, miEAA, miRTarBase mature

microRNAs (126):
hsa-miR-3120-5p, hsa-miR-128-3p, hsa-miR-345-5p, hsa-miR-873-3p, hsa-miR-212-5p, hsa-miR-6500-3p, hsa-miR-8055, hsa-miR-6715b-5p, hsa-miR-7-5p, hsa-miR-106b-5p, hsa-miR-4796-3p, hsa-miR-876-5p, hsa-miR-6890-3p, hsa-miR-4522, hsa-miR-6791-3p, hsa-miR-4695-5p, hsa-miR-4441, hsa-miR-4694-3p, hsa-miR-4438, hsa-miR-661, hsa-miR-3136-5p, hsa-miR-544b, hsa-miR-6857-3p, hsa-miR-943, hsa-miR-1246,
hsa-miR-3612, hsa-miR-1200, hsa-miR-3187-5p, hsa-miR-1910-3p, hsa-miR-6829-3p, hsa-miR-6888-3p, hsa-miR-6736-3p, hsa-miR-6511a-5p, hsa-miR-520g-3p, hsa-miR-3185, hsa-miR-216a-3p, hsa-miR-939-3p, hsa-miR-2467-3p, hsa-miR-134-5p, hsa-miR-7151-3p, hsa-miR-6820-3p, hsa-miR-650, hsa-miR-196a-3p, hsa-miR-507, hsa-miR-6744-3p, hsa-miR-6088, hsa-miR-135a-3p, hsa-miR-4433a-3p, hsa-miR-365b-5p, hsa-miR-7704,
hsa-miR-3162-5p, hsa-miR-3164, hsa-miR-758-3p, hsa-miR-1321, hsa-miR-6753-5p, hsa-miR-4772-3p, hsa-miR-4770, hsa-miR-1290, hsa-miR-143-3p, hsa-miR-4324, hsa-miR-4269, hsa-miR-4756-5p, hsa-miR-450b-5p, hsa-miR-612, hsa-miR-4270, hsa-miR-548aw, hsa-miR-7113-5p, hsa-miR-4757-5p, hsa-miR-8052, hsa-miR-6855-3p, hsa-miR-216a-5p, hsa-miR-4439, hsa-miR-3672, hsa-miR-5585-3p, hsa-miR-5189-5p,
hsa-miR-6869-5p, hsa-miR-557, hsa-miR-17-5p, hsa-miR-6890-5p, hsa-miR-6864-3p, hsa-miR-6878-3p, hsa-miR-20a-5p, hsa-miR-3611, hsa-miR-548ah-5p, hsa-miR-365a-5p, hsa-miR-4708-3p, hsa-miR-3118, hsa-miR-3609, hsa-miR-6808-3p, hsa-miR-3133, hsa-miR-1285-3p, hsa-miR-93-5p, hsa-miR-4513, hsa-miR-3681-3p, hsa-miR-6813-3p, hsa-miR-519d-3p, hsa-miR-527, hsa-miR-518a-5p, hsa-miR-3199, hsa-miR-6760-5p,
hsa-miR-6804-3p, hsa-miR-3664-5p, hsa-miR-6754-5p, hsa-miR-526b-3p, hsa-miR-6510-3p, hsa-miR-129-5p, hsa-miR-4511, hsa-miR-3065-5p, hsa-miR-3680-3p, hsa-miR-3167, hsa-miR-106a-5p, hsa-miR-6849-3p, hsa-miR-1304-3p, hsa-miR-4708-5p, hsa-miR-34b-3p, hsa-miR-660-3p, hsa-miR-615-5p, hsa-miR-1224-3p, hsa-miR-3614-5p, hsa-miR-6860, hsa-miR-34a-5p, hsa-miR-20b-5p, hsa-miR-155-5p, hsa-miR-4739, hsa-miR-520h,
hsa-miR-6787-3p
